Ea
Caenorhabditis briggsae, WormBase anatomy annotations

embryonic cell

Identifier: WBbt:0006733
Parent terms: is a E lineage cell; is a embryonic cell

Genes expressed here (1):
- Cbr-pop-1 (Protein CBR-POP-1): WBPaper00032323
